negative regulation of execution phase of apoptosis
Homo sapiens, Gene Ontology annotations

Any process that stops, prevents or reduces the frequency, rate or extent of execution phase of apoptosis.

Identifier: GO:1900118
Synonyms: down regulation of execution phase of apoptosis; down-regulation of execution phase of apoptosis; downregulation of execution phase of apoptosis
Parent terms: is a negative regulation of apoptotic process; is a regulation of execution phase of apoptosis
Regulates: negatively regulates execution phase of apoptosis
Aspect: biological process
Evidence codes: IBA biological aspect of ancestor; IDA direct assay; IEA electronic annotation; IMP mutant phenotype; ISS sequence or structural similarity

Genes annotated directly (9):
- BCL2L1 (BCL2 like 1): involved in, IDA PMID:20673843
- CIDEA (cell death inducing DFFA like effector a): involved in, IEA; ISS PMID:17080483
- CXCR3 (C-X-C motif chemokine receptor 3): involved in, IDA PMID:12782716
- DFFA (DNA fragmentation factor subunit alpha): involved in, IDA PMID:9564035; IBA
- FZD3 (frizzled class receptor 3): involved in, ISS; IEA
- HSPD1 (heat shock protein family D (Hsp60) member 1): involved in, IMP PMID:17823127
- MIR30B (microRNA 30b): involved in, IMP (occurs in valve interstitial cell; part of cellular response to BMP stimulus) PMID:23968872
- MIRLET7B (microRNA let-7b): involved in, IDA (part of cellular response to hydrogen peroxide; occurs in mesenchymal stem cell of the bone marrow) PMID:26296645
- MTRNR2L5 (MT-RNR2 like 5 (pseudogene)): involved in, IMP (occurs in endothelial cell of umbilical vein; part of response to staurosporine) PMID:19477263; IBA

Genes annotated directly: involved in, IBA (12):
MTRNR2L13, MTRNR2L10, MTRNR2L3, MTRNR2L2, MTRNR2L4, MTRNR2L1, MTRNR2L7, MTRNR2L11, MTRNR2L6, MTRNR2L8, MT-RNR2, MTRNR2L9
